CREB3L1 (cAMP responsive element binding protein 3 like 1) (part 1 of 2)
Homo sapiens, GTRD 20.06

Method: at least one ChIP-seq meta-cluster of the factor in the promoter, -1000 to +100 bp from the transcription start site

Bound genes (4269):
A1BG, A1BG-AS1, AAMP, AANAT, AARS2, AARSD1, AASDH, ABCA13, ABCA17P, ABCA3, ABCB8, ABCC11, ABCC4, ABCD4, ABCF2, ABHD14B, ABHD18, ABHD3, ABHD5, ABI1, ABI2, ABLIM2, ABO, AC002456.1, AC002470.1,
AC004551.1, AC004771.3, AC004895.1, AC004908.2, AC005342.1, AC005523.1, AC005779.2, AC006238.1, AC006483.2, AC006974.2, AC007637.1, AC007881.3, AC007938.1, AC007950.2, AC008567.2, AC008763.1, AC009961.1, AC010319.3, AC010504.1, AC010654.1, AC010719.1, AC010761.2, AC011445.2, AC011815.1, AC012150.1,
AC012306.2, AC012313.9, AC012506.2, AC015802.4, AC016027.1, AC016257.1, AC016738.1, AC016773.1, AC020765.2, AC021016.3, AC022613.2, AC023509.3, AC024560.3, AC025437.4, AC025575.2, AC026391.1, AC026471.5, AC040174.1, AC040914.1, AC048341.2, AC051619.7, AC053503.5, AC064836.3, AC068051.1, AC068473.5,
AC068724.1, AC073314.1, AC073957.1, AC074212.1, AC080013.5, AC083880.1, AC084018.1, AC087190.2, AC087239.1, AC090844.2, AC091271.1, AC091564.2, AC091564.6, AC092634.4, AC092720.1, AC096649.1, AC096920.1, AC097532.2, AC098850.2, AC098934.4, AC103702.1, AC103724.3, AC104187.1, AC104564.4, AC104653.2,
AC105219.2, AC106028.2, AC106744.1, AC106820.4, AC111194.1, AC114271.1, AC118553.1, AC120024.1, AC120498.9, AC125613.1, AC130343.2, AC131235.3, AC133550.3, AC133919.2, AC134682.1, AC135782.3, AC136475.5, AC139493.2, AC139530.1, AC233280.1, ACAD9, ACADM, ACADSB, ACADVL, ACAT2,
ACBD3, ACBD5, ACCS, ACOT7, ACP1, ACP6, ACSF3, ACSS2, ACTB, ACTL6A, ACTN4, ACTR1A, ACVR1, ACVR2A, ACVR2B, ACY1, AD000671.3, ADAM3A, ADAMTS14, ADAMTSL4, ADAP1, ADAT1, ADCK2, ADCY3, ADGRF3,
ADGRL1-AS1, ADNP, ADNP2, ADPGK, ADPRM, ADPRS, ADRM1, ADSS1, ADSS2, AEBP2, AF111167.1, AFAP1-AS1, AFG3L1P, AFMID, AFTPH, AGA, AGAP1, AGBL3, AGBL5, AGFG1, AGK, AGK-DT, AGO3, AGPAT2, AGPAT3,
AGPS, AGPS-DT, AGRN, AHCY, AHCYL1, AHCYL2, AHDC1, AHI1, AHI1-DT, AHSA1, AHSA2P, AIM2, AIRIM, AK2, AK9, AKAP10, AKAP11, AKAP17A, AKAP9, AKIRIN2, AKNA, AKR1A1, AL022157.1, AL023806.1, AL033504.1,
AL034428.1, AL034548.1, AL118558.3, AL121944.1, AL133372.2, AL133467.2, AL133551.1, AL136141.1, AL136301.1, AL136309.4, AL137009.1, AL137856.1, AL138767.1, AL138966.2, AL139035.1, AL139286.2, AL158835.2, AL160291.1, AL160313.1, AL160408.3, AL162386.2, AL355490.2, AL356488.2, AL356652.1, AL357314.1,
AL358613.2, AL359397.1, AL445645.1, AL445685.1, AL592071.1, AL596094.1, AL627230.4, AL731577.2, AL732314.6, ALDH18A1, ALDH1A2, ALG10, ALG11, ALG13, ALG14, ALG1L10P, ALG2, ALG5, ALG6, ALG9, ALKBH2, ALKBH4, ALKBH5, ALKBH7, ALYREF,
AMBRA1, AMER1, AMIGO1, AMMECR1L, AMN1, AMN1-AS1, AMOTL1, AMPD2, AMZ2, ANAPC11, ANAPC5, ANG, ANGPTL6, ANKEF1, ANKFY1, ANKRD12, ANKRD13B, ANKRD17, ANKRD17-DT, ANKRD19P, ANKRD26, ANKRD31, ANKRD36B, ANKRD36C, ANKRD37,
ANKRD46, ANKS3, ANO10, ANO8, ANP32A, ANP32B, ANPEP, ANXA11, AP000547.3, AP000781.1, AP001062.2, AP001437.1, AP001893.3, AP004609.1, AP1G1, AP1S2, AP2A2, AP2M1, AP2S1, AP3B2, AP3D1, AP3M2, AP3S1, AP3S2, AP4M1,
AP5Z1, APAF1, APBA3, APC, APH1A, APLF, APLP2, AQP10, AQR, ARCN1, ARF1, ARF3, ARF4, ARF6, ARFGAP1, ARFGAP3, ARFGEF2, ARFIP2, ARFRP1, ARHGAP1, ARHGAP11B-DT, ARHGAP12, ARHGAP25, ARHGAP28, ARHGAP29-AS1,
ARHGAP44, ARHGEF1, ARHGEF10, ARHGEF11, ARHGEF12, ARHGEF16, ARHGEF19, ARHGEF2, ARID1A, ARID2, ARID4B, ARK2N, ARL1, ARL14EP, ARL2BP, ARL4A, ARL5A, ARL5B, ARL6, ARLNC1, ARMC10, ARMCX1, ARMCX3, ARMCX6, ARPC1B,
ARPC2, ARPC3, ARPC4, ARPC4-TTLL3, ARRDC1-AS1, ARRDC2, ARRDC3, ARRDC3-AS1, ARSK, ART5, ARV1, ASAP3, ASB13, ASCC2, ASCC3, ASF1A, ASF1B, ASIC4, ASNS, ASPH, ASPSCR1, ASS1, ASTN2, ASXL1, ASZ1,
ATAD2, ATAD3A, ATE1, ATF1, ATF2, ATF7, ATF7-NPFF, ATF7IP, ATF7IP2, ATG10, ATG101, ATG12, ATG13, ATG4B, ATG4C, ATG4D, ATL2, ATL3, ATM, ATMIN, ATN1, ATP11A, ATP13A2, ATP13A3, ATP1A3,
ATP2A2, ATP5F1C, ATP5F1D, ATP5MC1, ATP5MC2, ATP5PB, ATP5PF, ATP6V0A2, ATP6V0B, ATP6V0D1, ATP6V0D1-DT, ATP6V1C1, ATP6V1E2, ATP6V1F, ATP7B, ATP8B1-AS1, ATPAF2, ATR, ATRX, ATXN10, ATXN2, AUP1, AURKB, AVL9, AZIN1,
B3GALT1-AS1, B3GAT3, B4GALT4, B4GALT7, B4GAT1, B4GAT1-DT, B9D1, BACE2, BAG5, BAHCC1, BAHD1, BAIAP2L1, BANF1, BANP, BAX, BBLN, BBOF1, BBS9, BCAS3, BCAT1, BCKDK, BCL2L11, BCL9L, BCORL1, BCS1L,
BDNF-AS, BET1, BET1L, BEX4, BICD1, BICD2, BIVM, BKGD, BLMH, BLOC1S1, BLOC1S3, BLOC1S4, BLZF1, BMP1, BMP8B, BMPR2, BOD1, BOD1L1, BOLA3, BOLA3-DT, BORA, BORCS8, BPNT2, BRD2, BRD9,
BRF2, BRIX1, BRME1, BRPF1, BRWD1, BST1, BTBD10, BTN3A3, BTNL9, BTRC, BUB1B, BUB3, BUD13, BUD13-DT, BUD31, BZW1, C10orf88, C10orf88B, C11orf24, C11orf58, C11orf68, C14orf39, C14orf93, C15orf61, C16orf46,
C16orf86, C16orf95, C17orf67, C17orf75, C19orf38, C19orf44, C19orf73, C19orf81, C1D, C1orf159, C1orf174, C1orf198, C1orf50, C1orf74, C22orf39, C2CD2, C2CD2L, C2CD4B, C2CD4C, C2CD5, C3orf18, C3orf38, C3orf52, C3orf80, C5orf15,
C6orf89, C7orf25, C8orf33, C8orf44, C8orf76, C8orf82, C8orf88, C9orf163, C9orf72, CA5BP1, CAAP1, CABLES2, CACFD1, CACNG7, CACTIN, CACYBP, CAD, CALCOCO1, CALM1, CALR3, CALU, CAMK2B, CAMK2G, CAMTA2, CAND1,
CANT1, CAP1P2, CAPG, CAPN10, CAPN15, CAPN5, CAPN7, CAPZA2, CARF, CARS1, CARS2, CASC3, CASC9, CASKIN2, CAST, CATIP-AS1, CATSPER4, CATSPERQ, CBFA2T3, CBFB, CBLN1, CBLN3, CBX1, CBX4, CBX8,
CC2D1A, CCAR2, CCDC106, CCDC107, CCDC117, CCDC12, CCDC121, CCDC126, CCDC136, CCDC138, CCDC146, CCDC150, CCDC157, CCDC163, CCDC174, CCDC186, CCDC194, CCDC22, CCDC47, CCDC57, CCDC59, CCDC7, CCDC77, CCDC8, CCDC82,
CCKBR, CCNC, CCND2, CCND3, CCNDBP1, CCNE2, CCNF, CCNG2, CCNI, CCNJ, CCNL1, CCNT2, CCP110, CCSAP, CCT3, CCT6B, CCT8, CCZ1B, CD24, CD2AP, CD63, CD63-AS1, CD72, CD8A, CD99L2,
CDC25A, CDC26, CDC27, CDC34, CDC37, CDC42SE1, CDC42SE2, CDC45, CDC5L, CDC6, CDCA3, CDCA4, CDCA5, CDCA7L, CDCA8, CDH13-AS2, CDIP1, CDIPT, CDIPTOSP, CDK12, CDK14, CDK19, CDK20, CDK5, CDK5RAP1,
CDK5RAP3, CDK8, CDKAL1, CDKL1, CDKL3, CDKN2C, CDON, CDPF1, CDR2, CDR2-DT, CEBPA, CEBPA-DT, CELF1, CELF3, CENPA, CENPBD1P, CENPO, CENPT, CENPU, CEP126, CEP162, CEP164, CEP192P1, CEP290, CEP295,
CEP44, CEP57L1, CERS6, CERT1, CFAP20, CFAP298, CFAP298-TCP10L, CFAP410, CFAP43, CFAP73, CFAP96, CFAP99, CGGBP1, CGRRF1, CHAC2, CHAF1A, CHAMP1, CHCHD1, CHCHD2, CHCHD2P1, CHCHD4, CHCHD6, CHCHD7, CHD7, CHD9,
CHEK2, CHFR, CHGB, CHIC2, CHIT1, CHLSN, CHMP1B, CHMP3, CHMP4B, CHMP6, CHMP7, CHPF, CHPF2, CHRAC1, CHRNB1, CHST12, CHTF18, CHTF8, CHURC1, CHURC1-FNTB, CIAO1, CIAO3, CIAPIN1, CIMIP6, CIRSR,
CISD3, CIZ1, CKLF, CKLF-CMTM1, CKMT2-AS1, CKS2, CLCN2, CLCN7, CLDND2, CLEC16A, CLGN, CLHC1, CLIC2, CLINT1, CLIP2, CLK4, CLN6, CLNS1A, CLOCK, CLPB, CLPP, CLPTM1, CLPX, CLTC, CMBL,
CMTM3, CNBD2, CNEP1R1, CNIH4, CNN2, CNOT1, CNOT12, CNOT2, CNOT6L, CNOT8, CNOT9, CNP, CNPY2, CNST, CNTD1, COA3, COA4, COA6, COA6-AS1, COA8, COASY, COG1, COG2, COG3, COG4,
COG8, COIL, COL16A1, COL4A5, COL4A6, COL6A1, COL6A4P1, COLGALT1, COMMD5, COMMD6, COMMD7, COMMD9, COPA, COPB1, COPB2, COPB2-DT, COPE, COPG1, COPS2, COPS5, COPS6, COPS7A, COPS7B, COPS8, COPS8-DT,
COPS9, COPZ1, COQ10B, COQ3, COQ4, COQ5, COQ6, COQ9, CORO1C, CORO7, COSMOC, COTL1, COX11, COX15, COX17, COX18, COX7B, CPAP, CPEB3, CPOX, CPQ, CPSF4, CRACR2B, CRAT, CREB3,
CREBBP, CREBL2, CREBZF, CREG1, CRLS1, CRTC2, CRYL1, CSGALNACT2, CSGALNACT2-DT, CSMD1, CSNK1G3, CSNK2B, CSPP1, CSRNP2, CSRP1, CSRP1-AS1, CSTF3, CSTF3-DT, CTB-30L5.1, CTBP1, CTBP1-DT, CTCF, CTDP1, CTDP1-DT, CTDSP1,
CTNS, CTSA, CTSZ, CTU1, CTU2, CUEDC2, CUL7, CUL9, CUTA, CUTC, CXCL12, CXCL3, CXorf38, CYB561, CYB561D1, CYB561D2, CYB5D1, CYB5R4, CYBA, CYC1, CYCS, CYP20A1, CYP39A1, CYTH3, CZIB,
CZIB-DT, DAD1, DAGLB, DAND5, DAP, DAP-DT, DAPK2, DAZAP1, DBF4, DBP, DBR1, DCAF10, DCAF11, DCAF13, DCAF16, DCAKD, DCDC1, DCP1A, DCP1B, DCTN2, DCTN4, DCUN1D2, DDB1, DDHD2, DDIT4,
DDX17, DDX19A, DDX19A-DT, DDX23, DDX31, DDX42, DDX46, DDX49, DDX51, DDX56, DDX59, DDX60L, DEAF1, DEDD2, DEFB132, DEK, DELE1, DENND3, DENND6B, DENR, DERL1, DERL3, DFFA, DGAT1, DGAT2,
DGAT2-DT, DGKE, DGKQ, DGUOK, DHDDS, DHFR2, DHH-AS1, DHRS12, DHX30, DHX33, DHX37, DHX8, DIABLO, DIAPH1, DIDO1, DIMT1, DIP2B, DIRAS1, DIS3, DIS3L, DIS3L-AS1, DISP2, DISP3, DKFZP434A062, DLG1,
DLG1-AS1, DLG4, DLGAP1-AS6, DLGAP4, DLL1, DNA2, DNAAF3, DNAAF8, DNAH14, DNAH17, DNAJA3, DNAJB11, DNAJB4, DNAJC10, DNAJC11, DNAJC12, DNAJC17, DNAJC18, DNAJC2, DNAJC24, DNAJC25, DNAJC25-GNG10, DNAJC27, DNAJC27-AS1, DNAJC28,
DNAJC7, DNM1, DNM1L, DNMT3B, DNPEP, DNPEP-AS1, DOCK4, DOK1, DONSON, DPAGT1, DPF1, DPH2, DPH5, DPH5-DT, DPM2, DPM3, DPP9, DPY19L3, DPY19L3-DT, DQX1, DR1, DRAM1, DRAP1, DRC4, DRC8,
DSG1-AS1, DSN1, DTL, DTNB, DTWD2, DTYMK, DUS3L, DUS4L, DUSP11, DUSP22, DUT, DVL1, DVL2, DXO, DYDC2, DYM, DYNC1LI2, DYNC1LI2-DT, DYNC2I1, DYNC2LI1, DYNLT2, DYNLT3, DYRK1A, DYRK3, DYRK4,
E2F6, EARS2, EBAG9, EBLN3P, EBNA1BP2, ECI2-DT, ECPAS, EDC3, EDC4, EDEM3, EDF1, EDRF1, EDRF1-DT, EEA1, EEF1AKMT2, EEF1AKMT3, EEF1B2, EEF1G, EEF2, EEF2K, EFCAB10, EFHB, EFHC1, EFHD1, EFHD2,
EFNA4, EFNA4-EFNA3, EGFLAM-AS4, EGLN2, EGR1, EHD1, EHMT1, EI24, EIF1AD, EIF1B, EIF2A, EIF2AK1, EIF2AK3, EIF2AK3-DT, EIF2B4, EIF2B5, EIF2D, EIF2S3, EIF3A, EIF3G, EIF3M, EIF4A3, EIF4E2, EIF4EBP1, EIF4G1,
EIF4G2, EIF5, EIF5B, EIF6, ELAVL1, ELF1, ELFN1-AS1, ELOA2, ELOB, ELOVL1, ELP3, ELP6, EMC1, EMC4, EME1, EML2, ENAM, ENGASE, ENKD1, ENKUR, ENO1, ENO1-AS1, ENOPH1, ENOX2, ENSG00000004866,
ENSG00000064489, ENSG00000103832, ENSG00000105889, ENSG00000115239, ENSG00000119812, ENSG00000120341, ENSG00000124224, ENSG00000124593, ENSG00000130703, ENSG00000139323, ENSG00000140650, ENSG00000144785, ENSG00000148362, ENSG00000151327, ENSG00000158169, ENSG00000163602, ENSG00000167774, ENSG00000168852, ENSG00000170919, ENSG00000181135, ENSG00000181222, ENSG00000183169, ENSG00000184220, ENSG00000186448, ENSG00000187172,
ENSG00000188002, ENSG00000196096, ENSG00000196295, ENSG00000196605, ENSG00000203497, ENSG00000203761, ENSG00000204055, ENSG00000206828, ENSG00000213355, ENSG00000214439, ENSG00000215447, ENSG00000216624, ENSG00000223473, ENSG00000223475, ENSG00000223508, ENSG00000223635, ENSG00000223734, ENSG00000223745, ENSG00000223804, ENSG00000224063, ENSG00000224322, ENSG00000224358, ENSG00000225138, ENSG00000225173, ENSG00000225880,
ENSG00000226864, ENSG00000226964, ENSG00000227110, ENSG00000227540, ENSG00000227910, ENSG00000228015, ENSG00000228265, ENSG00000228288, ENSG00000228323, ENSG00000228327, ENSG00000228404, ENSG00000229273, ENSG00000229388, ENSG00000229455, ENSG00000229703, ENSG00000229927, ENSG00000229931, ENSG00000229970, ENSG00000230185, ENSG00000230216, ENSG00000231154, ENSG00000231294, ENSG00000231513, ENSG00000231770, ENSG00000231808,
ENSG00000231856, ENSG00000232104, ENSG00000232380, ENSG00000232599, ENSG00000233058, ENSG00000233246, ENSG00000233509, ENSG00000233529, ENSG00000233695, ENSG00000233797, ENSG00000233937, ENSG00000234233, ENSG00000234261, ENSG00000235035, ENSG00000235058, ENSG00000235214, ENSG00000235354, ENSG00000235494, ENSG00000235813, ENSG00000236269, ENSG00000236617, ENSG00000236816, ENSG00000236869, ENSG00000237643, ENSG00000238290,
ENSG00000239503, ENSG00000239969, ENSG00000240429, ENSG00000240790, ENSG00000240875, ENSG00000243024, ENSG00000243479, ENSG00000244239, ENSG00000244561, ENSG00000244573, ENSG00000244879, ENSG00000245059, ENSG00000245694, ENSG00000245958, ENSG00000246560, ENSG00000246877, ENSG00000247199, ENSG00000248275, ENSG00000249249, ENSG00000249673, ENSG00000249773, ENSG00000250938, ENSG00000251396, ENSG00000253320, ENSG00000253603,
ENSG00000253981, ENSG00000254013, ENSG00000254067, ENSG00000254483, ENSG00000254635, ENSG00000254678, ENSG00000254732, ENSG00000254829, ENSG00000254929, ENSG00000254973, ENSG00000255104, ENSG00000255136, ENSG00000255139, ENSG00000255236, ENSG00000255568, ENSG00000255790, ENSG00000255835, ENSG00000255921, ENSG00000256206, ENSG00000256500, ENSG00000256632, ENSG00000256950, ENSG00000256966, ENSG00000257114, ENSG00000257135,
ENSG00000257327, ENSG00000257488, ENSG00000257800, ENSG00000257921, ENSG00000258017, ENSG00000258038, ENSG00000258072, ENSG00000258101, ENSG00000258311, ENSG00000258325, ENSG00000258539, ENSG00000258658, ENSG00000258665, ENSG00000258704, ENSG00000258924, ENSG00000258957, ENSG00000258982, ENSG00000259171, ENSG00000259405, ENSG00000259424, ENSG00000259467, ENSG00000259522, ENSG00000259580, ENSG00000259755, ENSG00000259786,
ENSG00000259788, ENSG00000259943, ENSG00000260000, ENSG00000260018, ENSG00000260081, ENSG00000260093, ENSG00000260101, ENSG00000260213, ENSG00000260411, ENSG00000260493, ENSG00000260669, ENSG00000260735, ENSG00000260874, ENSG00000260927, ENSG00000261071, ENSG00000261420, ENSG00000261514, ENSG00000261886, ENSG00000262099, ENSG00000262304, ENSG00000262633, ENSG00000262660, ENSG00000262879, ENSG00000263020, ENSG00000263212,
ENSG00000263620, ENSG00000263884, ENSG00000266441, ENSG00000266824, ENSG00000266904, ENSG00000266929, ENSG00000266933, ENSG00000267110, ENSG00000267188, ENSG00000267228, ENSG00000267265, ENSG00000267395, ENSG00000267475, ENSG00000267477, ENSG00000267533, ENSG00000267676, ENSG00000267905, ENSG00000268107, ENSG00000268133, ENSG00000268465, ENSG00000268750, ENSG00000268858, ENSG00000269038, ENSG00000269139, ENSG00000269388,
ENSG00000269403, ENSG00000269476, ENSG00000269533, ENSG00000269761, ENSG00000269921, ENSG00000270024, ENSG00000270136, ENSG00000270299, ENSG00000270344, ENSG00000270419, ENSG00000270533, ENSG00000270607, ENSG00000270673, ENSG00000270761, ENSG00000271099, ENSG00000271361, ENSG00000271616, ENSG00000272086, ENSG00000272104, ENSG00000272146, ENSG00000272172, ENSG00000272192, ENSG00000272277, ENSG00000272438, ENSG00000272442,
ENSG00000272524, ENSG00000272617, ENSG00000272645, ENSG00000272662, ENSG00000272752, ENSG00000272822, ENSG00000272869, ENSG00000272894, ENSG00000272916, ENSG00000272921, ENSG00000272994, ENSG00000273154, ENSG00000273184, ENSG00000273270, ENSG00000273432, ENSG00000273571, ENSG00000273596, ENSG00000274259, ENSG00000274760, ENSG00000274922, ENSG00000274934, ENSG00000275069, ENSG00000275198, ENSG00000275294, ENSG00000275646,
ENSG00000275674, ENSG00000276302, ENSG00000276805, ENSG00000277142, ENSG00000277502, ENSG00000277524, ENSG00000277602, ENSG00000277830, ENSG00000278013, ENSG00000278077, ENSG00000278773, ENSG00000278922, ENSG00000278952, ENSG00000279122, ENSG00000279259, ENSG00000279539, ENSG00000279579, ENSG00000279601, ENSG00000279609, ENSG00000279691, ENSG00000279746, ENSG00000279799, ENSG00000279877, ENSG00000279901, ENSG00000280161,
ENSG00000280194, ENSG00000280231, ENSG00000280331, ENSG00000280417, ENSG00000280734, ENSG00000280778, ENSG00000280987, ENSG00000281010, ENSG00000281311, ENSG00000281348, ENSG00000282836, ENSG00000283108, ENSG00000283117, ENSG00000283142, ENSG00000283580, ENTPD1-AS1, ENTPD3-AS1, ENTPD5, ENTPD7, ENY2, EOLA1, EOLA1-DT, EOLA2, EOLA2-DT, EP400P1,
EPB41L4B, EPC1, EPC1-AS1, EPCIP-AS1, EPHB3, EPHX2, EPRS1, EPS8L2, ERAL1, ERCC1, ERCC5, ERCC6L2, ERCC6L2-AS1, ERGIC2, ERH, ERI3, ERICH6, ERICH6-AS1, ERLEC1, ERMARD, ERP44, ERRFI1, ESPL1, ESRRA, ESYT1,
ESYT2, ETFA, EVL, EXD2, EXD3, EXO1, EXOC2, EXOC4, EXOC6B, EXOC7, EXOSC1, EXOSC3, EXT1, EXTL2, EZH1, EZR, F8, FAAP100, FABP5P3, FADS1, FADS2, FAF1, FAHD1, FAM111A, FAM120B,
FAM124B, FAM131A, FAM135A, FAM13A, FAM161B, FAM168B, FAM171A2, FAM174C, FAM185A, FAM193A, FAM218A, FAM220A, FAM222A, FAM222B, FAM225B, FAM228B, FAM234B, FAM24B, FAM3C, FAM47E, FAM76A, FAM78A, FAM89B, FAM8A1, FAM90A1,
FAN1, FANCA, FAR2, FASN, FASTKD2, FBLN2, FBXL13, FBXL16, FBXL19, FBXL19-AS1, FBXL5, FBXL6, FBXL9P, FBXO15, FBXO21, FBXO22, FBXO25, FBXO34, FBXO34-AS1, FBXO38, FBXO4, FBXO42, FBXO45, FBXO46, FBXO48,
FBXO8, FBXW11, FBXW8, FCHSD2, FDPS, FDXR, FEM1A, FEM1C, FEN1, FER, FER1L4, FGD5P1, FGD6, FGF11, FGF13, FGF14-AS2, FGF14-IT1, FGFR2, FHAD1, FHIP1A, FHIP1A-DT, FHIP2B, FHL2, FIG4, FIRRM,
FKBP10, FKBP14, FKBP1B, FKBP5, FKBP7, FLAD1, FLJ46284, FLNC-AS1, FMR1NB, FN1, FN3K, FNBP1, FNTB, FOS, FOSB, FOXA3, FOXK1, FOXK2, FOXN2, FOXO4, FOXRED1, FPGS, FRAT2, FRS3, FSAF1,
FSD1, FSIP1, FSTL3, FTO, FTSJ1, FUBP1, FUBP3, FUNDC2, FUOM, FYCO1, FYTTD1, FZD8, G2E3, G2E3-AS1, G3BP2, G6PC3, GAB2, GABARAP, GABPA, GABPB1, GABPB2, GAK, GAL3ST4, GALK2, GALM,
GALNT1, GALNT10, GALNT18, GALNT4, GALNT6, GANC, GAR1, GAR1-DT, GAREM1, GAREM2, GARS1, GART, GATAD1, GATAD2A, GATC, GBE1, GBF1, GCAT, GCFC2, GCLM, GCN1, GDI2, GEMIN5, GEMIN8, GFER,
GFI1B, GFM2, GFPT1, GGA1, GGA2, GGCX, GGPS1, GGT7, GGTLC2, GID4, GID8, GIHCG, GIPC1, GIPC2, GIRGL, GJC2, GK5, GLCE, GLG1, GLI1, GLI4, GLO1, GLOD4, GLRX5, GLT8D1,
GLUD1, GLUD1P2, GMCL1, GMEB2, GMPPA, GMPPB, GMPR2, GNAS, GNAS-AS1, GNAT2, GNB1, GNB1-DT, GNB4, GNG7, GNL2, GNL3, GNPAT, GNPDA1, GNPTG, GOLGA1, GOLGA3, GOLGA4, GOLGA4-AS1, GOLGA5, GOLGA8A,
GOLGA8B, GOLGB1, GOLPH3, GOLT1B, GORAB, GORAB-AS1, GORASP2, GOSR1, GOSR2, GOT2, GPANK1, GPATCH3, GPATCH4, GPBP1, GPBP1L1, GPI, GPKOW, GPN1, GPR107, GPR153, GPR176, GPR176-DT, GPR180, GPR3, GPR37,
GPRC5D-AS1, GPSM1, GPT2, GRAMD1C, GRK4, GRM7, GRWD1, GSK3A, GSPT1, GTF2A1, GTF2A1-AS1, GTF2B, GTF2H1, GTF2H4, GTF2IP12, GTF2IP4, GTF3A, GTF3C4, GTPBP3, GUSBP2, H2AC15, H2AC17, H2AZ2, H2AZ2-DT, H2BC15,
H2BC17, H3-3B, H3C12, H3C13, H4C3, H4C8, H6PD, HACE1, HACL2, HAGH, HARBI1, HARS1, HARS2, HAUS4, HAUS8, HBE1, HBG2, HBP1, HBQ1, HBZ, HCFC1R1, HCN3, HDAC5, HDAC6, HDAC8,
HDDC3, HDGF, HDLBP, HEATR5A, HEATR5A-DT, HECTD4, HEMGN, HEMK1, HERC1, HERPUD2, HERPUD2-AS1, HES1, HES4, HEXD, HEYL, HIBCH, HID1, HIF1A-AS3, HIGD2A, HIKESHI, HILPDA, HILPDA-AS1, HINT2, HINT3, HIPK1,
HIPK1-AS1, HIPK2, HIRA, HIST1H3B, HLA-DMA, HLF, HLTF, HM13, HM13-AS1, HMBOX1, HMG20A, HMGA1, HMGB1, HMGB3, HMGN1, HMGN2, HMGN3, HMGXB3, HMOX2, HMX3, HNRNPDL, HNRNPF, HNRNPH3, HNRNPR, HNRNPU,
HNRNPUL1, HOMER1, HOXB3, HOXB4, HOXB9, HPN, HPS4, HPS5, HS2ST1, HSBP1, HSCB, HSD11B1L, HSD17B12, HSD17B6, HSDL2, HSF2BP, HSP90AB1, HSPA1A, HSPA1L, HSPA4, HSPA4L, HSPB6, HSPB9, HSPBAP1, HSPBP1,
HSPD1, HSPE1, HSPE1-MOB4, HSPH1, HTATSF1, HTR5A, HTRA2, HUS1, HUWE1, HYAL3, HYOU1, IARS1, IBA57, IBA57-DT, ICA1, ICAM2, ICAM4-AS1, ICAM5, ICE1, ICMT, ICMT-DT, IDUA, IER2, IER3IP1, IFITM3,
IFRD1, IFRD2, IFT122, IFT172, IFT20, IFT27, IFT46, IFT54, IFT74, IFTAP, IGF2BP3, IGFBP3, IGHMBP2, IGKV2D-40, IGSF9, IKBIP, IKBKG, IKZF5, IL10RA, IL11, IL12A-AS1, IL18BP, IL1R1, IL20RB, IL23R,
ILDR2, ILF3, ILF3-DT, ILK, IMMP2L, IMPACT, IMPDH1, ING1, ING3, INKA2, INPP5A, INPP5B, INTS1, INTS10, INTS14, INTS15, INTS7, INTS9, INVS, IPO11, IPO13, IPO4, IPO5, IPO7, IPPK,
IQANK1, IQCH-AS1, IQGAP2, IRAK4, IREB2, IRGQ, IRS2, ISCA1, ISG15, ISG20L2, ISY1, ISY1-RAB43, ITFG2-AS1, ITGA2B, ITGA7, ITGA9-AS1, ITGB4, ITIH5, ITPR1, ITPR1-DT, ITPR3, IZUMO1, JAGN1, JAK3, JAKMIP1,
JAKMIP1-DT, JKAMP, JMJD6, JMJD8, JOSD2, JRK, JRKL, JTB, JTB-DT, JUND, JUP, KANSL1L, KANSL3, KAT14, KAT2A, KAT5, KAT6B, KATNBL1, KAZALD1, KAZALD1-DT, KBTBD4, KBTBD6, KBTBD6-DT, KBTBD7, KBTBD8
